Fused Cornea And Lens MP:0001307
Mus musculus, Enrichr library MGI Mammalian Phenotype Level 4 2024

Set type: genes associated with a phenotype
Resource: http://www.informatics.jax.org/

Genes (17):
Abcg2 Agap1 Camsap3 Cubn Egfr Foxe3 Myo10 Pax6 Pfn1 Pitx3 Pxdn Rab24 Rnf168 Slc1a1 Tgfb2 Ube3b Zbtb4
